Organism: Xenopus laevis
Source: Gene Ontology annotations
Aspect: biological process
Evidence codes: ISS sequence or structural similarity

Genes annotated directly (2):
- elavl1.L (ELAV like RNA binding protein 1 L homeolog): acts upstream of or within, ISS
- elavl1.S (ELAV like RNA binding protein 1 S homeolog): acts upstream of or within, ISS

GO term: 3'-UTR-mediated mRNA stabilization
An mRNA stabilization process in which one or more RNA-binding proteins associate with the 3'-untranslated region (UTR) of an mRNA.
Identifier: GO:0070935
Synonyms: 3'-untranslated region-mediated mRNA stabilization
Parent terms: is a mRNA stabilization
